# negative regulation of opsin-mediated signaling pathway

Organism: Mus musculus
Source: Gene Ontology annotations
Aspect: biological process
Evidence codes: IEA electronic annotation; IMP mutant phenotype; ISO sequence orthology

The process of restoring the photoreceptor cell to its unexcited state after termination of the stimulus (photon).

Genes annotated directly (3):
- Arr3 (arrestin 3, retinal): involved in, IEA; ISO
- Grk1 (G protein-coupled receptor kinase 1): involved in, IMP PMID:10704496; ISO
- Rho (rhodopsin): acts upstream of or within, IMP PMID:32960171

Identifier: GO:0016059
Parent terms: is a regulation of opsin-mediated signaling pathway; is a negative regulation of response to external stimulus; is a negative regulation of G protein-coupled receptor signaling pathway
Regulates: negatively regulates G protein-coupled opsin signaling pathway
